polarized secretion of basement membrane proteins in epithelium
Bos taurus, Gene Ontology annotations

The basement membrane constituent secretion in which there is a restriction or targeting of basement membrane proteins for controlled release on the basal side of polarized epithelium.

Identifier: GO:0061865
Parent terms: is a basement membrane constituent secretion
Aspect: biological process
Evidence codes: IEA electronic annotation

Genes annotated directly (1):
- PRICKLE1 (prickle planar cell polarity protein 1): involved in, IEA
